snRNA 3'-end processing
Mus musculus, Gene Ontology annotations

Any process involved in forming the mature 3' end of an snRNA molecule.

Identifier: GO:0034472
Synonyms: snRNA 3' end processing
Parent terms: is a snRNA processing; is a RNA 3'-end processing
Child terms with annotated genes: U1 snRNA 3'-end processing (3); U2 snRNA 3'-end processing (1); U4 snRNA 3'-end processing (8); U5 snRNA 3'-end processing (3); U6 snRNA 3'-end processing (2)
Aspect: biological process
Evidence codes: IBA biological aspect of ancestor; IEA electronic annotation; ISO sequence orthology; ISS sequence or structural similarity

Genes annotated directly (5):
- Ints11 (integrator complex subunit 11): involved in, ISS; IEA; ISO
- Ints8 (integrator complex subunit 8): involved in, IEA; IBA
- Ints9 (integrator complex subunit 9): involved in, ISS; IBA; IEA; ISO
- Toe1 (target of EGR1, member 1 (nuclear)): involved in, ISS; IBA; IEA; ISO
- Usb1 (U6 snRNA biogenesis 1): involved in, ISS; ISO

Genes annotated directly: involved in, IBA (9):
Ints6l, Ints7, Ints2, Ints5, Ints1, Ints12, Ints14, Ints4, Ints6

Further genes annotated to more specific terms (9):
Exosc2 Exosc3 Exosc4 Exosc5 Exosc6 Exosc7 Exosc8 Exosc9 Tut1
